Generalized amyloid deposition
Homo sapiens, DisGeNET, all sources

UMLS: C1862968
Class: Finding

Score 0.1 to 0.3 (6):
APOA1, B2M, CST3, FGA, GSN, LYZ
